EGR2 (early growth response 2)
Homo sapiens, ChEA3 tissue library, upper GI

Content: genes co-expressed with the factor in samples of this tissue

Co-expressed genes (300):
RPS15AP10, RPSAP73, DDX10P1, ACSBG2, RP11-589M4.4, RP4-595K12.2, RPL21P44, RP11-40B20.1, RP11-255B23.1, WFIKKN1, PRSS50, EFCAB13, NOX3, RP11-15E18.5, RP3-340B19.2, PCDHB19P, AC140076.1, SETP12, NSG2, BEND5, RPL3P8, LATS1, RPL7P18, RP11-365O16.5, CAMK2G,
CTD-2312P21.1, EEF1GP2, RP11-318A15.7, RP11-314A20.1, AC019097.7, PLPPR1, AC009133.22, AL691477.1, MYRFL, HMGB1P11, LRCH2, RP11-188I24.1, SUPT7L, DCAF5, PTGFR, CPLX4, C5orf22, RP5-828K20.1, CFHR1, BEND6, DNM1L, CH17-13I23.1, CCDC38, WDR88, NISCH,
MYOZ3, CD70, RP11-403P14.1, B3GLCT, FUT6, RPL23AP16, GPHRB, MYO3B, LPAR1, RIMS2, EMC1, RPL23AP41, TYRO3, FKBP14, RAB42, CTD-3214H19.4, TIMM9P2, RPL23AP24, L3MBTL3, RP11-8J23.1, LOC102724560, BCL7A, RP11-366M4.2, ZNF724, RPL27AP,
ZNF736P9Y, RP11-422P24.9, LRRC18, MED22, MTND6P4, PRORP, RP11-793K1.1, NEK6, CLK3, AC007906.1, NSA2, TBP, DNAJC7, RP11-39C10.1, ANAPC1P1, HSPD1P6, SLC22A11, HS3ST5, RP11-686D22.7, SPART, TRUB1, PRSS53, FAM161B, TCEAL3, HMGB1P5,
GPAA1P2, SPDYE17, SERTAD1, IER5L, DCAF7, MPHOSPH6, RP11-731J8.1, H3P4, RPL34P18, SLC9A7P1, NEDD4L, SELENOK, TNNI1, FZD2, CLDND2, RP11-526D8.11, SSB, WDR97, THAP7, DHPS, GS1-111G14.1, LRRC4C, VAMP1, EEF1A1P14, RP11-264F23.1,
GMPPB, TPM3P6, EGR1, ATE1, PDCD11, IL1RAPL1, SLC16A13, RP11-449H3.1, RPL15, MTCP1, TMEM51, ZMYM5, TCP1, PDHB, RP11-697N18.1, C5AR2, RMP64, TERB2, ADGRG4, TCEAL9, SPATS2L, HSP90AB3P, GPRASP1, MYL3, CCDC141,
RPS15AP11, SCN11A, ADGRG2, RP11-1046B16.1, RABGEF1, HSPA14, TMEM204, GUSBP5, SIAH3, VSTM4, OLFM3, CBFA2T2, STING1, REXO1L1P, TBCCD1, SOWAHC, MAPK1IP1L, AC136616.1, C6orf52, TUSC2, RPL14P1, OVOS2P, MANF, VWA2, RPL37AP1,
RORA, BET1, CWC27, CBS, IER2, THAP2, DEDD, C6orf141, ICAM3, EED, ATP5F1EP2, POT1, HOXB5, ACTR5, SLC12A4, CCNT2, MSRA, MISFA, H3C13, TBPL2, C1QTNF4, KLF4, RP11-25H11.1, RP11-673C5.1, WDR53,
SLC7A3, RP11-216M21.1, KLF12, IRF1, OR51E2, DDR2, TEDDM1, CTC-359D24.3, COL23A1, KLHL23, PSMD6, GTPBP8, NAGLU, CBX3P2, RFLNB, MAPK12, HERPUD1, MAEL, PDCD2, NDUFAF8, SLC35G5, CARNMT1, AC083899.3, AC016712.1, CCN1,
SBDSP1, UPRT, CALHM1, PFAS, ANTXR1, PPP2R5E, CH507-42P11.8, ABCA5, AASDH, PTK2, HBA2, STAU2, PMS2P4, ASB4, IL17RD, ARL8B, ACAD10, UNC5C, BARX1, DNAJA1, AP1AR, CH17-8C20.5, NUS1P1, MDGA2, MOV10,
PLSCR2, CA6, CEP162, TMEM95, LEO1, FAM133B, SREK1, ZNF790, USP48, NUP35, FAAP100, GTF2F1, ASPG, SEMA6C, FBXL5, FIRRM, MRPS31, AC104534.3, PSIP1, EGFL8, XXBAC-BCX105G6.12, HOXB7, PDIK1L, RFTN1, PCDHB2,
HYKK, AC005776.1, SNRPD1, GAB3, SPDYE8, ZNF135, C3orf18, PFDN1, ZKSCAN4, CYP4F62P, CYREN, AC009967.3, MDK, FOXO6, ELOVL3, LRRC70, SRSF7, CCT6A2P, GINS3, AL354822.1, RP11-771F20.1, TMSB15A, BAG1, SSR1, ARMCX5
